regulation of modification of synaptic structure
Sus scrofa, Gene Ontology annotations

Any process that modulates the frequency, rate or extent of modification of synaptic structure.

Identifier: GO:1905244
Synonyms: regulation of synapse remodelling
Parent terms: is a regulation of synapse organization
Regulates: regulates modification of synaptic structure
Child terms with annotated genes: regulation of modification of synapse structure, modulating synaptic transmission (1); regulation of modification of postsynaptic structure (5)
Aspect: biological process
Evidence codes: IEA electronic annotation

Genes annotated directly (3):
- EPHA4 (EPH receptor A4): involved in, IEA
- CLN3 (CLN3 lysosomal/endosomal transmembrane protein, battenin): involved in, IEA
- ABL1 (ABL proto-oncogene 1, non-receptor tyrosine kinase): involved in, IEA

Further genes annotated to more specific terms (6):
- RHOA (ras homolog family member A)
- KIF5B (kinesin family member 5B)
- PDXP (pyridoxal phosphatase)
- CAMKV (CaM kinase like vesicle associated)
- EGLN1 (egl-9 family hypoxia inducible factor 1)
- RAPGEF2 (Rap guanine nucleotide exchange factor 2)
